resistance to chemicals: decreased (cycloheximide) (part 1 of 2)
Saccharomyces cerevisiae S288C, Saccharomyces Genome Database phenotype annotations

Parent terms: is a resistance to chemicals: decreased

Genes whose perturbation gives this phenotype (600):
- SIN4 (Sin4p): null, homozygous diploid, systematic mutation set, strong growth defect PMID:16729036
- RRT14: reduction of function, systematic mutation set PMID:34663920
- YLR400W: null, classical genetics PMID:17697349
- KTI12: null, systematic mutation set PMID:21179023
- VPS75 (Vps75p): null, homozygous diploid, systematic mutation set, strong growth defect PMID:16729036
- CPR5: null, systematic mutation set PMID:21179023
- SPF1: null, systematic mutation set PMID:21179023
- SUP45: conditional, classical genetics PMID:24173416
- SAC1: null, homozygous diploid, systematic mutation set, strong growth defect PMID:16729036
- LSM1: null, systematic mutation set, strong sensitivity PMID:14661025; null, homozygous diploid, systematic mutation set, strong growth defect PMID:16729036; null, systematic mutation set PMID:21179023
- CSE2: null, systematic mutation set PMID:21179023
- CCR4: null, classical genetics PMID:12395202
- NCL1: null, systematic mutation set PMID:21179023
- SLX5: null, homozygous diploid, systematic mutation set, moderate growth defect PMID:16729036
- ARC18: null, systematic mutation set PMID:21179023; null, homozygous diploid, systematic mutation set PMID:24360837
- VPS27: null, homozygous diploid, systematic mutation set, moderate growth defect PMID:16729036; null, systematic mutation set PMID:21179023
- KGD4: null, systematic mutation set PMID:20691087
- PLC1: null, homozygous diploid, systematic mutation set, strong growth defect PMID:16729036
- SIS2: null, systematic mutation set PMID:21179023
- JJJ1 (Jjj1p): null, classical genetics PMID:22851130
- PTP1: null, systematic mutation set PMID:20691087
- HOG1: null, systematic mutation set PMID:21179023; reduction of function, systematic mutation set PMID:34663920
- RVS167: null, systematic mutation set, moderate sensitivity PMID:14661025; null, homozygous diploid, systematic mutation set, strong growth defect PMID:16729036; null, systematic mutation set PMID:21179023
- ARO1: null, systematic mutation set PMID:20691087; null, systematic mutation set PMID:21179023
- IMP21: null, homozygous diploid, systematic mutation set, moderate growth defect PMID:16729036
- GDE1: null, systematic mutation set PMID:20691087
- CAF120: null, systematic mutation set PMID:20691087
- FUR4: null, systematic mutation set PMID:20691087
- RDS1: null, systematic mutation set PMID:11943786
- BIM1: null, systematic mutation set PMID:21179023
- UBC11: null, systematic mutation set PMID:21179023
- THO2: null, homozygous diploid, systematic mutation set, moderate growth defect PMID:16729036
- NUP53: null, systematic mutation set PMID:21179023
- RAD27: null, systematic mutation set PMID:21179023
- INP51: null, systematic mutation set PMID:21179023
- PUF4: null, systematic mutation set PMID:21179023
- HOS2: null, systematic mutation set PMID:21179023; null, classical genetics PMID:38783136
- YSW1: null, systematic mutation set PMID:20691087
- ECM18: null, systematic mutation set PMID:20691087
- IST3: null, systematic mutation set PMID:21179023
- PMP3: null, homozygous diploid, systematic mutation set, strong growth defect PMID:16729036
- URE2: null, homozygous diploid, systematic mutation set, moderate growth defect PMID:16729036
- SRB2: null, homozygous diploid, systematic mutation set, strong growth defect PMID:16729036; null, systematic mutation set PMID:21179023
- PKH3: null, homozygous diploid, systematic mutation set, moderate growth defect PMID:16729036
- LEU9: null, systematic mutation set PMID:20691087
- ACF4: null, homozygous diploid, systematic mutation set, moderate growth defect PMID:16729036
- CPR7: null, classical genetics PMID:16413483
- FUN14: null, systematic mutation set PMID:20691087
- PUF2: null, systematic mutation set PMID:20691087
- PTC2: null, systematic mutation set PMID:20691087
- MAC1: null, homozygous diploid, systematic mutation set, moderate growth defect PMID:16729036
- SAP30: null, classical genetics PMID:11306585; null, systematic mutation set, strong sensitivity PMID:14661025; null, homozygous diploid, systematic mutation set, strong growth defect PMID:16729036; 1 more
- GIM5: null, homozygous diploid, systematic mutation set, moderate growth defect PMID:16729036; null, classical genetics PMID:16413483
- NPL3: null, systematic mutation set, strong sensitivity PMID:14661025; null, homozygous diploid, systematic mutation set, moderate growth defect PMID:16729036; conditional, classical genetics, permissive temperature (24°C) PMID:19733178
- MCM22: null, systematic mutation set PMID:20691087
- AVT2: null, systematic mutation set PMID:21179023
- PKH1: null, systematic mutation set PMID:21179023
- RAV1: null, systematic mutation set PMID:20691087; null, systematic mutation set PMID:21179023
- RMI1 (Rmi1p): null, systematic mutation set PMID:21179023
- NBP2: null, homozygous diploid, systematic mutation set, moderate growth defect PMID:16729036
- PRM6: null, systematic mutation set PMID:20691087
- VPS28 (ESCRT-I subunit protein VPS28): null, systematic mutation set PMID:20691087
- QRI5: null, homozygous diploid, systematic mutation set, moderate growth defect PMID:16729036
- SSO2: null, systematic mutation set PMID:21179023
- RPL33B: null, systematic mutation set PMID:20691087
- RAD61: null, systematic mutation set PMID:21179023
- SWD1: null, systematic mutation set PMID:21179023
- RCY1: null, large-scale survey PMID:10407277
- TUB3 (alpha-tubulin TUB3): null, systematic mutation set PMID:21179023
- SRN2: null, systematic mutation set PMID:21179023
- SPA2: null, systematic mutation set PMID:21179023
- MRPL28: null, systematic mutation set, moderate sensitivity PMID:14661025
- BRE5: null, systematic mutation set PMID:21179023
- OST6: null, systematic mutation set PMID:21179023
- RPN4: null, classical genetics, minimal inhibitory concentration deceased from 0.11 to 0.06 ug/ml PMID:11918814; null, homozygous diploid, systematic mutation set, strong growth defect PMID:16729036; null, systematic mutation set PMID:21179023
- MME1 (Mme1p): null, systematic mutation set, moderate sensitivity PMID:14661025; null, systematic mutation set PMID:20691087
- SET3: null, systematic mutation set PMID:21179023
- ATG17: null, homozygous diploid, systematic mutation set, moderate growth defect PMID:16729036
- ZUO1: null, classical genetics PMID:16413483; null, classical genetics PMID:22851130
- UME6: null, classical genetics PMID:34753419
- RTS1: null, systematic mutation set PMID:21179023
- CTR9: null, classical genetics PMID:12395202
- RKM4: null, homozygous diploid, systematic mutation set, moderate growth defect PMID:16729036; null, classical genetics PMID:18957409
- VPS35: null, homozygous diploid, systematic mutation set, moderate growth defect PMID:16729036
- UBX3: null, systematic mutation set PMID:20691087
- RPO31 (DNA-directed RNA polymerase III core subunit RPO31): null, heterozygous diploid, systematic mutation set PMID:24360837
- CAP1: null, systematic mutation set PMID:21179023
- PKR1: null, systematic mutation set, moderate sensitivity PMID:14661025
- CCT2: reduction of function, classical genetics PMID:16413483
- BUB1: null, homozygous diploid, systematic mutation set, strong growth defect PMID:16729036
- SRO9: null, systematic mutation set PMID:21179023
- ATF2: null, systematic mutation set PMID:20691087
- VPS5: null, homozygous diploid, systematic mutation set, moderate growth defect PMID:16729036
- RPS17A: null, classical genetics PMID:22000012
- USV1 (Usv1p): null, systematic mutation set PMID:20691087
- TPS2: null, systematic mutation set PMID:21179023
- BCK1: null, systematic mutation set, moderate sensitivity PMID:14661025; null, homozygous diploid, systematic mutation set, strong growth defect PMID:16729036; null, systematic mutation set PMID:21179023
- MSN5: null, systematic mutation set PMID:21179023
- SIT4: null, homozygous diploid, systematic mutation set, moderate growth defect PMID:16729036; null, classical genetics PMID:20608983
- SGF73: null, systematic mutation set PMID:21179023
- ENT2: null, systematic mutation set PMID:21179023
- MTC6: null, systematic mutation set PMID:21179023
- SDC25: null, systematic mutation set PMID:20691087
- HCM1 (Hcm1p): null, systematic mutation set PMID:21179023
- UME1: null, homozygous diploid, systematic mutation set, strong growth defect PMID:16729036; null, systematic mutation set PMID:21179023
- IRS4: null, systematic mutation set PMID:21179023
- YMR027W: null, systematic mutation set PMID:20691087
- YTA7 (chromatin segregase YTA7): null, systematic mutation set PMID:21179023
- RDN25-1: unspecified, classical genetics PMID:8608449
- YAP3: null, systematic mutation set PMID:21179023
- VMA10: null, systematic mutation set, strong sensitivity PMID:14661025; null, homozygous diploid, systematic mutation set, moderate growth defect PMID:16729036
- FET3 (ferroxidase FET3): null, systematic mutation set PMID:20691087
- YOR139C: null, homozygous diploid, systematic mutation set, moderate growth defect PMID:16729036
- TDP1: null, systematic mutation set PMID:21179023
- BUD27: null, homozygous diploid, systematic mutation set, strong growth defect PMID:16729036; null, classical genetics PMID:19387492; null, classical genetics PMID:31945107
- PRE9: null, systematic mutation set PMID:20691087
- ECM21: null, systematic mutation set PMID:21179023
- SKI3 (SKI complex subunit tetratricopeptide repeat protein SKI3): null, homozygous diploid, systematic mutation set PMID:24360837
- VPS8 (CORVET complex membrane-binding subunit VPS8): null, systematic mutation set PMID:21179023
- RPT1: reduction of function, classical genetics PMID:22493437
- CDC31: conditional, classical genetics, permissive temperature (30°C) PMID:18160718
- RPL27A: null, systematic mutation set, strong sensitivity PMID:14661025; null, homozygous diploid, systematic mutation set, moderate growth defect PMID:16729036
- YJL120W: null, homozygous diploid, systematic mutation set, moderate growth defect PMID:16729036
- NMD2: null, systematic mutation set PMID:21179023
- ZAP1: null, homozygous diploid, systematic mutation set, moderate growth defect PMID:16729036
- VTS1 (Vts1p): null, systematic mutation set PMID:20691087
- MIG3: null, systematic mutation set PMID:20691087
- STB5 (Stb5p): null, systematic mutation set PMID:11943786; null, homozygous diploid, systematic mutation set, moderate growth defect PMID:16729036
- CUE4: null, systematic mutation set PMID:21179023
- HOC1: null, systematic mutation set, strong sensitivity PMID:14661025
- CNB1: null, systematic mutation set PMID:21179023
- ERG3: null, systematic mutation set, strong sensitivity PMID:14661025; null, homozygous diploid, systematic mutation set, strong growth defect PMID:16729036; null, classical genetics PMID:19118519; 1 more
- HCS1: null, classical genetics PMID:36077311; reduction of function, classical genetics PMID:36077311
- YTP1: null, homozygous diploid, systematic mutation set, moderate growth defect PMID:16729036
- CHS5: null, homozygous diploid, systematic mutation set, moderate growth defect PMID:16729036; null, systematic mutation set PMID:21179023
- SLA1: null, systematic mutation set, strong sensitivity PMID:14661025; null, homozygous diploid, systematic mutation set, strong growth defect PMID:16729036; reduction of function, systematic mutation set PMID:34663920
- AHP1 (thioredoxin peroxidase AHP1): null, systematic mutation set PMID:20691087
- YJR149W: null, systematic mutation set PMID:20691087
- SNF2: null, homozygous diploid, systematic mutation set, strong growth defect PMID:16729036
- CHL4: null, systematic mutation set PMID:21179023
- YGL199C: null, systematic mutation set PMID:20691087
- GIP2 (Gip2p): null, systematic mutation set PMID:20691087
- RPP0 (60S ribosomal protein uL10 RPP0): null, heterozygous diploid, systematic mutation set PMID:14718172; null, heterozygous diploid, systematic mutation set PMID:24360837
- YGR160W: null, classical genetics PMID:17697349
- TCO89: null, systematic mutation set PMID:21179023
- FYV5: null, systematic mutation set PMID:20691087
- SEM1: null, systematic mutation set PMID:21179023
- RAD4 (Rad4p): null, classical genetics PMID:19889839
- TRF5: null, systematic mutation set PMID:21179023
- HPR1: null, classical genetics PMID:12395202; null, homozygous diploid, systematic mutation set, strong growth defect PMID:16729036
- MSN4: reduction of function, systematic mutation set PMID:34663920
- YDR455C: null, systematic mutation set PMID:20691087
- NPR2: null, systematic mutation set PMID:21179023
- VPS16: null, homozygous diploid, systematic mutation set, moderate growth defect PMID:16729036
- YML012C-A: null, homozygous diploid, systematic mutation set, moderate growth defect PMID:16729036
- PHO2: null, homozygous diploid, systematic mutation set, moderate growth defect PMID:16729036
- KAR3: null, systematic mutation set PMID:21179023
- EDC2: overexpression, classical genetics PMID:19682251
- FAB1: null, systematic mutation set, strong sensitivity PMID:14661025; null, systematic mutation set PMID:21179023
- PAT1: null, systematic mutation set, strong sensitivity PMID:14661025; null, homozygous diploid, systematic mutation set, strong growth defect PMID:16729036
- SNF5: null, systematic mutation set, strong sensitivity PMID:14661025
- PSP1: null, systematic mutation set PMID:21179023
- YRR1: null, systematic mutation set PMID:11943786
- SHE10: null, systematic mutation set PMID:21179023
- TPM2: null, systematic mutation set PMID:21179023
- RGA1 (GTPase-activating protein RGA1): null, systematic mutation set PMID:21179023
- FIG4: null, systematic mutation set, strong sensitivity PMID:14661025; null, homozygous diploid, systematic mutation set, strong growth defect PMID:16729036
- YBL083C: null, systematic mutation set PMID:20691087
- ERG24: null, homozygous diploid, systematic mutation set, strong growth defect PMID:16729036
- MLP1: null, systematic mutation set PMID:21179023
- BUD31: null, homozygous diploid, systematic mutation set, strong growth defect PMID:16729036
- MRT4: null, homozygous diploid, systematic mutation set, moderate growth defect PMID:16729036
- PTC1: null, homozygous diploid, systematic mutation set, strong growth defect PMID:16729036; null, systematic mutation set PMID:20691087
- CLB1: null, systematic mutation set PMID:20691087
- PAN3: null, systematic mutation set PMID:21179023
- CTF18: null, systematic mutation set PMID:21179023
- VPS20: null, homozygous diploid, systematic mutation set, moderate growth defect PMID:16729036
- ALB1: null, classical genetics PMID:17697349
- PIH1: null, systematic mutation set PMID:21179023
- CDC50: null, homozygous diploid, effect is slight PMID:12842877
- SNF3: null, homozygous diploid, systematic mutation set, moderate growth defect PMID:16729036
- KAP123: null, homozygous diploid, systematic mutation set, moderate growth defect PMID:16729036
- MNN11: null, systematic mutation set PMID:21179023
- YGR054W: null, systematic mutation set PMID:21179023
- ATG12: null, systematic mutation set PMID:20691087
- GLE1 (nucleoporin GLE1): conditional, classical genetics, permissive temperature (23°C) PMID:18724935
- RPL20B: null, systematic mutation set, moderate sensitivity PMID:14661025
- YIL086C: null, systematic mutation set PMID:20691087
- BSD2: null, homozygous diploid, systematic mutation set, strong growth defect PMID:16729036
- HAL5: null, systematic mutation set PMID:21179023
- PDR5: null, classical genetics PMID:7882421; null, classical genetics PMID:8307980; null, heterozygous diploid PMID:8307980; 11 more
- VMS1: null, systematic mutation set, strong sensitivity PMID:14661025; null, homozygous diploid, systematic mutation set, strong growth defect PMID:16729036; null, homozygous diploid, systematic mutation set PMID:24360837
- YDJ1: null, classical genetics PMID:16413483; null, classical genetics PMID:22851130
- PAC10: null, homozygous diploid, systematic mutation set, strong growth defect PMID:16729036; null, classical genetics PMID:16413483
- XRN1: null, systematic mutation set PMID:20691087
- MMT2: null, systematic mutation set PMID:20691087
- INH1: null, systematic mutation set PMID:20691087
- THO1: null, systematic mutation set PMID:20691087
- SPT21: null, systematic mutation set PMID:21179023
- CIS3: null, heterozygous diploid, systematic mutation set PMID:14718172
- MRE11: null, systematic mutation set PMID:20691087
- CTK3: null, homozygous diploid, systematic mutation set, moderate growth defect PMID:16729036; null, systematic mutation set PMID:21179023
- BRR1 (Brr1p): null, systematic mutation set PMID:20691087
- YOP1: null, systematic mutation set PMID:20691087
- FPS1: null, homozygous diploid, systematic mutation set, strong growth defect PMID:16729036
- RAD23: null, classical genetics PMID:19889839; null, systematic mutation set PMID:21179023
- YJL118W: null, systematic mutation set PMID:20691087
- BMH2: null, systematic mutation set PMID:21179023
- DST1: null, homozygous diploid, systematic mutation set, moderate growth defect PMID:16729036; null, systematic mutation set PMID:21179023
- URA8: null, systematic mutation set PMID:20691087
- RPL43A: null, homozygous diploid, systematic mutation set, moderate growth defect PMID:16729036
- YPR089W: null, systematic mutation set PMID:20691087
- FLR1: null, classical genetics PMID:10572257
- CLB6: null, systematic mutation set PMID:21179023
- PHO85 (cyclin-dependent serine/threonine-protein kinase PHO85): null, classical genetics PMID:12077337; null, homozygous diploid, systematic mutation set, moderate growth defect PMID:16729036
- RPN10: null, systematic mutation set PMID:21179023
- NUP100: null, systematic mutation set PMID:21179023
- RPE1: null, homozygous diploid, systematic mutation set, moderate growth defect PMID:16729036
- CST26: null, systematic mutation set PMID:20691087
- GIM4: null, systematic mutation set, moderate sensitivity PMID:14661025; null, systematic mutation set PMID:20691087
- YDR048C: null, systematic mutation set, strong sensitivity PMID:14661025; null, homozygous diploid, systematic mutation set, strong growth defect PMID:16729036; null, heterozygous diploid, systematic mutation set PMID:24360837; 1 more
- ABP1: null, systematic mutation set PMID:21179023
- ASC1: null, systematic mutation set, strong sensitivity PMID:14661025; null, homozygous diploid, systematic mutation set, moderate growth defect PMID:16729036; null, systematic mutation set PMID:21179023; 1 more
- ECT1: null, systematic mutation set PMID:20691087
- TOP1: null, systematic mutation set PMID:21179023
- IGO1: null, systematic mutation set PMID:20691087
- UBP3: null, homozygous diploid, systematic mutation set, moderate growth defect PMID:16729036; null, systematic mutation set PMID:21179023
- RCO1: null, systematic mutation set PMID:20691087; null, systematic mutation set PMID:21179023
- SSE1: null, classical genetics PMID:16413483
- HIR2: null, systematic mutation set PMID:21179023
- YJR154W: null, systematic mutation set PMID:20691087
- ERG2 (C-8 sterol isomerase ERG2): null, systematic mutation set, strong sensitivity PMID:14661025; null, systematic mutation set PMID:21179023
- DOA4: null, systematic mutation set, weak sensitivity PMID:14661025; null, homozygous diploid, systematic mutation set, strong growth defect PMID:16729036
- UPF3: null, systematic mutation set PMID:21179023
- BRE1: null, large-scale survey PMID:10407277; null, homozygous diploid, systematic mutation set, strong growth defect PMID:16729036
- RPB2: reduction of function, systematic mutation set PMID:34663920
- MED1 (Med1p): null, homozygous diploid, systematic mutation set, strong growth defect PMID:16729036
- SNR68: null, classical genetics, measured during exponential growth PMID:18256246
- SIC1: null, homozygous diploid, systematic mutation set, moderate growth defect PMID:16729036; null, systematic mutation set PMID:21179023
- APQ13: null, homozygous diploid, systematic mutation set, moderate growth defect PMID:16729036
- SHE4: null, homozygous diploid, systematic mutation set, strong growth defect PMID:16729036
- LIN1 (U5 snRNP complex subunit LIN1): null, systematic mutation set PMID:21179023
- NNF2 (Nnf2p): null, systematic mutation set PMID:21179023
- ZPR1 (zinc finger-containing protein ZPR1): conditional, classical genetics, permissive temperature (30°C) PMID:12242280
- RPB7: conditional, classical genetics PMID:21074047
- SQS1: null, homozygous diploid, systematic mutation set, moderate growth defect PMID:16729036; null, systematic mutation set PMID:21179023; reduction of function, systematic mutation set PMID:34663920
- RPL14A: null, homozygous diploid, systematic mutation set, moderate growth defect PMID:16729036
- EDS1 (Eds1p): null, systematic mutation set PMID:20691087
- TRM1: null, homozygous diploid, systematic mutation set, strong growth defect PMID:16729036; null, systematic mutation set PMID:21179023
- GAL11: null, systematic mutation set, strong sensitivity PMID:14661025; null, systematic mutation set PMID:21179023
- PGS1: null, classical genetics PMID:17702459
- PHO80: null, classical genetics PMID:12077337; null, systematic mutation set PMID:21179023
- ARD1: null, systematic mutation set, moderate sensitivity PMID:14661025; null, homozygous diploid, systematic mutation set, moderate growth defect PMID:16729036
- YHL037C: null, systematic mutation set PMID:20691087
- LEM3: null, homozygous diploid PMID:12842877; null, systematic mutation set PMID:21179023
- BRO1: null, systematic mutation set, moderate sensitivity PMID:14661025
- RTG2: null, systematic mutation set PMID:21179023
- SLT2: null, homozygous diploid, systematic mutation set, strong growth defect PMID:16729036; null, systematic mutation set PMID:21179023; reduction of function, systematic mutation set PMID:34663920
- RPL42A: null, systematic mutation set, strong sensitivity PMID:14661025
- ACE2: null, systematic mutation set PMID:21179023
- NUP170: null, homozygous diploid, systematic mutation set, moderate growth defect PMID:16729036; null, systematic mutation set PMID:21179023
- NAP1: null, homozygous diploid, systematic mutation set PMID:24360837
- UBX4: null, homozygous diploid, systematic mutation set, moderate growth defect PMID:16729036; null, classical genetics PMID:25078495
- RMR1 (Rmr1p): null, homozygous diploid, systematic mutation set, moderate growth defect PMID:16729036
- ARP1: null, systematic mutation set PMID:21179023
- CAJ1: null, systematic mutation set PMID:21179023; null, classical genetics PMID:22851130
- CNE1: null, systematic mutation set PMID:21179023
- APJ1: null, classical genetics PMID:22851130
- BBC1: null, systematic mutation set PMID:21179023
- RPN13: null, systematic mutation set PMID:21179023
- LDB19: null, large-scale survey PMID:10407277
- HNT1: null, systematic mutation set PMID:20691087
- CUE3: null, systematic mutation set PMID:20691087
- CWH41: null, systematic mutation set PMID:21179023
- SKI7: null, classical genetics PMID:10074137
- INA1: null, systematic mutation set PMID:20691087
- MSH4: null, systematic mutation set PMID:21179023
- NAT1: null, homozygous diploid, systematic mutation set, strong growth defect PMID:16729036
- CHD1 (chromatin-remodeling ATPase CHD1): null, systematic mutation set PMID:21179023; reduction of function, systematic mutation set PMID:34663920
- PSH1: null, systematic mutation set PMID:21179023
- YOR331C: null, homozygous diploid, systematic mutation set, strong growth defect PMID:16729036
- GDS1: null, systematic mutation set PMID:21179023
- HOM3: null, systematic mutation set PMID:21179023
- BEM4: null, systematic mutation set PMID:21179023
- TCB2: null, classical genetics PMID:15141306
- TAZ1: null, classical genetics PMID:29796387
- DIP5: null, homozygous diploid, systematic mutation set, moderate growth defect PMID:16729036
- RPD3: null, classical genetics PMID:11306585; null, classical genetics PMID:16275642; null, classical genetics PMID:34753419; 1 more
- YPT7: null, homozygous diploid, systematic mutation set, moderate growth defect PMID:16729036
- RKM2: null, systematic mutation set PMID:20691087
- VPS52: null, homozygous diploid, systematic mutation set, moderate growth defect PMID:16729036
- DBF2: null, systematic mutation set, strong sensitivity PMID:14661025; reduction of function, systematic mutation set PMID:34663920
